GO term: cytoplasmic side of rough endoplasmic reticulum membrane
Species: Sus scrofa
Database: Gene Ontology annotations
Description: The leaflet of the rough endoplasmic reticulum membrane that faces the cytoplasm, including any protein embedded in, attached to, or peripherally associated with it.
Identifier: GO:0098556
Parent terms: is a cytoplasmic side of endoplasmic reticulum membrane; part of rough endoplasmic reticulum membrane
Aspect: cellular component
Evidence codes: IDA direct assay; IEA electronic annotation

Genes annotated directly (27):
- ALG5 (ALG5 dolichyl-phosphate beta-glucosyltransferase): is active in, IEA
- EPM2A (EPM2A glucan phosphatase, laforin): located in, IEA
- RPL10 (ribosomal protein L10): located in, IDA PMID:24930395
- RPL11 (ribosomal protein L11): located in, IDA PMID:24930395
- RPL14 (ribosomal protein L14): located in, IDA PMID:24930395
- RPL22 (ribosomal protein L22): located in, IDA PMID:24930395
- RPL23 (ribosomal protein L23): located in, IDA PMID:24930395
- RPL27 (ribosomal protein L27): located in, IDA PMID:24930395
- RPL29 (ribosomal protein L29): located in, IDA PMID:24930395
- RPL31 (ribosomal protein L31): located in, IDA PMID:24930395
- RPL32 (ribosomal protein L32): located in, IDA PMID:24930395
- RPL35 (ribosomal protein L35): located in, IDA PMID:24930395
- RPL36AL (ribosomal protein L36a like): located in, IDA PMID:24930395
- RPL6 (ribosomal protein L6): located in, IDA PMID:24930395
- RPS15 (ribosomal protein S15): located in, IDA PMID:24930395
- RPS16 (ribosomal protein S16): located in, IDA PMID:24930395
- RPS17 (ribosomal protein S17): located in, IDA PMID:24930395
- RPS18 (ribosomal protein S18): located in, IDA PMID:24930395
- RPS20 (ribosomal protein S20): located in, IDA PMID:24930395
- RPS21 (ribosomal protein S21): located in, IDA PMID:24930395
- RPS23 (ribosomal protein S23): located in, IDA PMID:24930395
- RPS26 (ribosomal protein S26): located in, IDA PMID:24930395
- RPS28 (ribosomal protein S28): located in, IDA PMID:24930395
- RPS29 (ribosomal protein S29): located in, IDA PMID:24930395
- RPS3 (ribosomal protein S3): located in, IDA PMID:24930395
- RPSA (ribosomal protein SA): located in, IDA PMID:24930395
- UBA52 (ubiquitin A-52 residue ribosomal protein fusion product 1): located in, IDA PMID:24930395
